Organism: Xenopus tropicalis
Source: Gene Ontology annotations
Aspect: biological process
Evidence codes: IBA biological aspect of ancestor

Genes annotated directly (2):
- gmfb (glia maturation factor, beta): involved in, IBA
- gmfg (glia maturation factor, gamma): involved in, IBA

GO term: negative regulation of Arp2/3 complex-mediated actin nucleation
Any process that stops, prevents, or reduces the frequency, rate or extent of actin nucleation mediated by the Arp2/3 complex and interacting proteins.
Identifier: GO:0034316
Parent terms: is a regulation of Arp2/3 complex-mediated actin nucleation; is a negative regulation of actin nucleation
Regulates: negatively regulates Arp2/3 complex-mediated actin nucleation
